# Stickler syndrome 1

Organism: Mus musculus
Source: Rat Genome Database disease ontology annotations
Evidence codes: IMP mutant phenotype; ISO sequence orthology

A Stickler syndrome that has material basis in heterozygous mutation in the COL2A1 gene on chromosome 12q13.

Genes annotated directly (1):
- Col2a1 (collagen, type II, alpha 1): IMP PMID:16546167; ISO from CTD; ISO from OMIM; 10 more

Identifier: DOID:0080676
Synonyms: AOM; hereditary arthro-ophthalmo-dystrophy; hereditary arthro-ophthalmopathy; hereditary progressive arthroophthalmopathy; Oculoskeletal dysplasia 1; Stickler dysplasia
Parent terms: is a autosomal dominant disease; is a Stickler syndrome
